GO term: sphingosine metabolic process
Species: Rattus norvegicus
Database: Gene Ontology annotations
Description: The chemical reactions and pathways involving sphingosine (sphing-4-enine), trans-D-erytho-2-amino-octadec-4-ene-1,3-diol, a long chain amino diol sphingoid base that occurs in most sphingolipids in animal tissues.
Identifier: GO:0006670
Synonyms: (4E)-sphing-4-enine metabolic process; (4E)-sphing-4-enine metabolism; sphing-4-enine metabolic process; sphing-4-enine metabolism; sphingosine metabolism
Parent terms: is a diol metabolic process; is a sphingoid metabolic process
Child terms with annotated genes: sphingosine biosynthetic process (13)
Aspect: biological process
Evidence codes: IBA biological aspect of ancestor; IDA direct assay; IEA electronic annotation; ISO sequence orthology; ISS sequence or structural similarity

Genes annotated directly (5):
- Sgpp1 (sphingosine-1-phosphate phosphatase 1): acts upstream of or within, ISO | involved in, IBA
- Naaa (N-acylethanolamine acid amidase): involved in, ISS; IEA; ISO
- Plpp1 (phospholipid phosphatase 1): involved in, IDA PMID:10359651; IDA PMID:8663293; IEA; ISO
- Sgpp2 (sphingosine-1-phosphate phosphatase 2): involved in, ISO
- Sphk2 (sphingosine kinase 2): acts upstream of or within, ISO | involved in, ISO

Genes annotated directly: involved in, ISS; ISO (4):
- Plpp3 (phospholipid phosphatase 3)
- Sphk1 (sphingosine kinase 1)
- Asah2 (N-acylsphingosine amidohydrolase 2)
- Plpp2 (phospholipid phosphatase 2)

Further genes annotated to more specific terms (10):
- Acer1 (alkaline ceramidase 1)
- Sptlc2 (serine palmitoyltransferase, long chain base subunit 2)
- Sptlc1 (serine palmitoyltransferase, long chain base subunit 1)
- Sptssa (serine palmitoyltransferase, small subunit A)
- Gba1 (glucosylceramidase beta 1)
- Acer2 (alkaline ceramidase 2)
- Abca2 (ATP binding cassette subfamily A member 2)
- Sptlc3 (serine palmitoyltransferase, long chain base subunit 3)
- Asah1 (N-acylsphingosine amidohydrolase 1)
- Acer3 (alkaline ceramidase 3)
